# epithelial tube morphogenesis

Organism: Caenorhabditis elegans
Source: Gene Ontology annotations
Aspect: biological process
Evidence codes: IDA direct assay; IMP mutant phenotype

The process in which the anatomical structures of a tube are generated and organized from an epithelium. Epithelial tubes transport gases, liquids and cells from one site to another and form the basic structure of many organs and tissues, with tube shape and organization varying from the single-celled excretory organ in Caenorhabditis elegans to the branching trees of the mammalian kidney and insect tracheal system.

Genes annotated directly (7):
- ccm-3 (Programmed cell death protein 10 homolog): involved in, IMP (part of renal system development; occurs in excretory cell) PMID:25743393
- cdc-42 (Cell division control protein 42 homolog): involved in, IMP (part of renal system development; occurs in excretory canal) PMID:25743393
- exc-6 (Excretory canal abnormal protein 6): involved in, IMP (occurs in excretory system) PMID:25771894
- gck-1 (Germinal center kinase 1;non-specific serine/threonine protein kinase): involved in, IDA (part of renal system development; occurs in excretory cell) PMID:25743393
- gck-3 (Germinal center kinase 3): involved in, IMP PMID:23334499
- mrck-1 (Serine/threonine-protein kinase mrck-1;non-specific serine/threonine protein kinase): involved in, IMP (part of renal system development; occurs in excretory canal) PMID:25743393
- rig-6 (Contactin rig-6): involved in, IMP PMID:23123963

Further genes annotated to more specific terms (1):
vha-16

Identifier: GO:0060562
Parent terms: is a morphogenesis of an epithelium; is a tube morphogenesis
Child terms with annotated genes: branching morphogenesis of an epithelial tube (1)
